Fibrosing mediastinitis
Homo sapiens, Enrichr library Rare Diseases AutoRIF ARCHS4 Predictions

Set type: genes associated with a disease
Resource: https://amp.pharm.mssm.edu/geneshot/

Genes (200):
ABCA7, ABTB1, ACAA1, ACAP1, ADAM8, ADGRE5, AKNA, ALOX5, ANXA11, APBB1IP, ARAP1, ARHGAP25, ARHGAP27, ARHGAP30, ARHGAP4, ARHGAP45, ARHGAP9, ARHGEF1, ARHGEF18, ARPC1B, ARRB2, ATG16L2, ATP2A3, BTN3A1, BTN3A3,
C11orf21, C8A, C8B, C9, CARD11, CARMIL2, CCDC69, CCDC88B, CCND3, CD37, CD53, CDC42SE1, CFP, CNPY3, CORO1A, CORO7, COTL1, CSF2RB, CSK, CTB-133G6.1, CTDSP1, CYBA, CYBC1, CYP2C9, CYP4F3,
CYTH1, CYTH4, DBNL, DEF6, DENND1C, DENND4B, DNM2, DOCK2, DOCK8, DOK3, DPEP2, EFHD2, EHBP1L1, ELF4, EML3, ERAP1, EVI2B, F9, FAM53B, FGD3, FMNL1, GAK, GLYCTK, GMIP, GNAI2,
GPSM3, GRK2, GRK6, GSTK1, HCK, HCLS1, HLA-A, HLA-B, HLA-C, HLA-DPB1, HLA-DRB1, HLA-E, ICAM3, IKZF1, IL16, IL17RA, IL6R, INPP5D, IRF1, IRF3, IRF9, ITGAL, ITIH1, ITIH4, JAK3,
JAML, KLF13, LAPTM5, LCP1, LGALS9, LIMD2, LRCH4, LRG1, LSP1, MAP4K1, MAT1A, MBL2, MOB3A, MSRB1, MYD88, MYO1F, MYO1G, NADK, NBEAL2, NCF1, NCF1B, NCF1C, NCF4, NCKAP1L, NFAM1,
NLRC5, NOP53, NR1I2, OAZ1, OGFR, PARP10, PARVG, PIK3CD, PLCB2, PLG, PPM1M, PPP6R1, PRKCD, PRMT2IP, PSD4, PSMB10, PSTPIP1, PTK2B, PTPN6, PTPRC, R3HDM4, RAC2, RASAL3, RASGRP2, RASSF5,
RGS14, RHOG, RIN3, RNASET2, RNF166, RP5-966M1.6, RPS6KA1, RXRA, S1PR4, SASH3, SECTM1, SELL, SELPLG, SH3BP1, SHKBP1, SIGIRR, SIPA1, SMAP2, STAT5B, STAT6, STXBP2, SUN2, SYK, TAGLN2, TAP1,
TBC1D10C, TCIRG1, TFEB, TGFB1, THEMIS2, TMC6, TMC8, TNFRSF14, TRABD, TRANK1, TRAPPC14, TXNIP, TYK2, UBA7, UNC13D, UNC93B1, VASP, VNN1, VSIR, WAS, WIPF1, XPO6, XXBAC-BPG246D15.9, YPEL3, ZDHHC18
